No hearing difficulty/problems 2247 0
Homo sapiens, Enrichr library UK Biobank GWAS v1

Set type: genes mapped to variants associated with a trait
Resource: https://www.ukbiobank.ac.uk/tag/gwas/

Genes (46):
ABLIM3, AHRR, ARHGEF28, ARID5B, ATP11B, CDH23, CLRN2, CTBP2, DNAAF9, EYA4, FARP1, GJB2, GRB10, GRM5, GTF2H5, HLA-B, HLA-DQA1, HLA-DQA2, ILDR1, IRX2, KLF7, KLHDC7B, LMO7, LMX1A, LRRC17,
MAPK6, MAST2, MMAB, MMP2, NID2, NPLOC4, NUDT12, PHLDB1, PTK2, SH3KBP1, SLC22A7, SLC26A5, SPTBN1, TBL2, TMEM213, TMPRSS9, TRIOBP, TUB, TYR, UBE3B, ZNF318
